Organism: Homo sapiens
Source: Harmonizome dataset GO Biological Process Annotations
Set type: biological process
Association: gene-biological process associations from curated gene annotations
Measurement: association by literature curation

Genes (7):
APOC1, APOC2, APOC3, CSK, LRPAP1, MYLIP, PCSK9

Gene list: negative regulation of lipoprotein particle clearance
Any process that decreases the rate, frequency, or extent of lipoprotein particle clearance. Lipoprotein particle clearance is the process in which a lipoprotein particle is removed from the blood via receptor-mediated endocytosis and its constituent parts degraded. (Gene Ontology, GO_0010985)
Link: http://amigo.geneontology.org/amigo/term/GO:0010985
